Compounds and their targets, DGIdb
Organism: Homo sapiens

Imidazopyridine derivative 7: PTGES (TTD)
Methyl-piperidine compound 1: PTGES (TTD)
Piperidine carboxamide derivative 1: PTGES (TTD)
PMID28627961-Compound-22: PTGES (TTD)
PMID28627961-Compound-44: PTGES (TTD)
Benzamide derivative 14: PTGES (TTD)
Benzamide derivative 18: PTGES (TTD)
Benzimidazole derivative 14: PTGES (TTD)
Benzimidazole derivative 15: PTGES (TTD)
Benzimidazole derivative 16: PTGES (TTD)
Benzimidazole derivative 17: PTGES (TTD)
Imidazopyridine derivative 5: PTGES (TTD)
PMID28627961-Compound-30: PTGES (TTD)
PMID28627961-Compound-31: PTGES (TTD)
Alpha-substituted pirinixic acid and pirinixic acid ester derivative 1: PTGES (TTD)
PMID28627961-Compound-32: PTGES (TTD)
PMID28627961-Compound-33: PTGES (TTD)
PMID28627961-Compound-41: PTGES (TTD)
Polycyclic compound 1: PTGES (TTD)
Pyrimidine derivative 2: PTGES (TTD)
ZALOGLANSTAT: PTGES (inhibitor; GuideToPharmacology)
VIPOGLANSTAT: PTGES (inhibitor; GuideToPharmacology)
COMPOUND 44 [PMID: 19748780]: PTGES (inhibitor; GuideToPharmacology)
FRILUGLANSTAT: PTGES (inhibitor; GuideToPharmacology)
LY3023703: PTGES (inhibitor; GuideToPharmacology)
COMPOUND III [PMID: 24045148]: PTGES (inhibitor; GuideToPharmacology)
COMPOUND 30 [PMID: 15953724]: PTGES (inhibitor; GuideToPharmacology); PTGES2 (inhibitor; GuideToPharmacology)
PGF2ALPHA-IE: PTGFR (TTD)
PDC-41: PTGFR (TTD)
NCX116: PTGFR (TdgClinicalTrial)
AL-12182: PTGFR (agonist; ChEMBL)
LATANOPROST: PTGFR (agonist; ChEMBL, GuideToPharmacology, PharmGKB, TEND, TTD, TdgClinicalTrial)
TAFLUPROST: PTGFR (agonist; ChEMBL, GuideToPharmacology, TTD)
LATANOPROSTENE BUNOD: PTGFR (agonist; ChEMBL, GuideToPharmacology, TTD)
SEPETAPROST: PTGFR (agonist; ChEMBL, GuideToPharmacology, TTD); PTGER3 (agonist; ChEMBL, TTD)
TRAVOPROST: PTGFR (agonist; ChEMBL, TEND, TTD, TdgClinicalTrial)
CARBOPROST TROMETHAMINE: PTGFR (agonist; ChEMBL, TTD); PTGER1 (TEND, TdgClinicalTrial)
AL12180: PTGFR (agonist; GuideToPharmacology)
TAFLUPROST ACID: PTGFR (agonist; GuideToPharmacology)
[3H]PGF2α: PTGFR (agonist; GuideToPharmacology)
